Fos (Fos proto-oncogene, AP-1 transcription factor subunit)
Mus musculus, DoRothEA

Confidence scale: A (highest, curated) to E (lowest, predicted from motifs or co-expression)

Confidence A, negative mode of regulation (4):
- Ccnd1 (cyclin D1)
- Clu (clusterin)
- Myc (Myc proto-oncogene, bHLH transcription factor)
- Nfkb1 (nuclear factor of kappa light polypeptide gene enhancer in B cells 1, p105)

Confidence A, positive mode of regulation (97):
Acp5, Acta1, Arnt, Batf3, Bcl2l1, Bcl2l11, Ccl2, Ccl5, Cd40lg, Cd69, Cdh1, Cdk4, Cdkn1a, Crem, Csf2, Csta1, Csta2, Csta3, Cstdc4, Cstdc5, Cstdc6, Ddit3, Ercc1, Ercc4, Ezr,
Fas, Fasl, Fasn, Fgf2, Fosl1, Foxa1, Gata3, Greb1, Gstp1, Gstp2, H2-Ea, Hsph1, Il12a, Il12b, Il1a, Il1b, Il2, Il2ra, Il4ra, Il6, Itga5, Loxl4, Lrig2, Maf, Meltf,
Mmp10, Mmp1a, Mmp1b, Mmp2, Mmp3, Mmp7, Mmp9, Nat1, Nat2, Nat3, Nefl, Nfatc1, Ngf, Nos1, Nos2, Nppa, Nqo1, Nr3c1, Ntf3, Nts, Pdgfb, Pdha1, Penk, Pgr, Pla2g4a,
Plau, Plaur, Ppard, Ptgs2, Runx2, Smad4, Smad7, Sp3, Sprr3, Srr, Star, Stfa1, Stfa2, Stfa2l1, Stfa3, Stim1, Tnfaip6, Trp53, Ubp1, Vdr, Vegfa, Vegfd
